Organism: Danio rerio
Source: Gene Ontology annotations
Aspect: biological process
Evidence codes: ISS sequence or structural similarity

Genes annotated directly (2):
- klhl40b (kelch like family member 40b): involved in, ISS
- klhl40a (kelch like family member 40a): involved in, ISS

GO term: skeletal muscle fiber differentiation
The process in which a relatively unspecialized cell acquires specialized features of a skeletal muscle fiber cell. Skeletal muscle fiber differentiation starts with myoblast fusion and the appearance of specific cell markers (this is the cell development step). Then individual skeletal muscle fibers fuse to form bigger myotubes and start to contract.
Identifier: GO:0098528
Parent terms: is a myotube differentiation; is a skeletal muscle cell differentiation
